# Senescence-Associated Secretory Phenotype (SASP)

Organism: Rattus norvegicus
Source: Reactome, Enrichment Map gene sets
Note: members projected from human orthologs

Genes (58):
- Anapc1 (anaphase promoting complex subunit 1)
- Anapc10 (anaphase promoting complex subunit 10)
- Anapc15 (anaphase promoting complex subunit 15)
- Anapc16 (anaphase promoting complex subunit 16)
- Anapc2 (anaphase promoting complex subunit 2)
- Anapc4 (anaphase promoting complex subunit 4)
- Anapc5 (anaphase-promoting complex subunit 5)
- Anapc7 (anaphase promoting complex subunit 7)
- Ccna1 (cyclin A1)
- Ccna2 (cyclin A2)
- Cdc16 (cell division cycle 16)
- Cdc23 (cell division cycle 23)
- Cdc26 (cell division cycle 26)
- Cdc27 (cell division cycle 27)
- Cdk2 (cyclin dependent kinase 2)
- Cdk4 (cyclin-dependent kinase 4)
- Cdk6 (cyclin-dependent kinase 6)
- Cdkn1a (cyclin-dependent kinase inhibitor 1A)
- Cdkn1b (cyclin-dependent kinase inhibitor 1B)
- Cdkn1c (cyclin-dependent kinase inhibitor 1C)
- Cdkn2b (cyclin-dependent kinase inhibitor 2B)
- Cdkn2d (cyclin dependent kinase inhibitor 2D)
- Cebpb (CCAAT/enhancer binding protein beta)
- Ehmt1 (euchromatic histone lysine methyltransferase 1)
- Ehmt2 (euchromatic histone lysine methyltransferase 2)
- ENSRNOG00000062927
- ENSRNOG00000066901
- Fzr1 (fizzy and cell division cycle 20 related 1)
- H2ab2 (H2A.B variant histone 2)
- H2ac10 (H2A clustered histone 10)
- H2ac18 (H2A clustered histone 18)
- H2ac4 (H2A clustered histone 4)
- H2aj (H2A.J histone)
- H2ax (H2A.X variant histone)
- H2az2 (H2A.Z variant histone 2)
- H2bc1 (H2B clustered histone 1)
- H2bc12 (H2B clustered histone 12)
- H2bc27 (H2B clustered histone 27)
- H3c15 (H3 clustered histone 15)
- H3f3b (H3.3 histone B)
- H4c1 (H4 clustered histone 1)
- Hist1h2bc
- Hist1h2bo (histone cluster 1 H2B family member O)
- Hist1h2bq (histone cluster 1 H2B family member Q)
- Mapk1 (mitogen activated protein kinase 1)
- Mapk3 (mitogen activated protein kinase 3)
- Mapk7 (mitogen-activated protein kinase 7)
- Rps27a (ribosomal protein S27a)
- Rps6ka1 (ribosomal protein S6 kinase A1)
- Rps6ka2 (ribosomal protein S6 kinase A2)
- Rps6ka3 (ribosomal protein S6 kinase A3)
- Ubb (ubiquitin B)
- Ubbl1 (ubiquitin B like 1)
- Ubc (ubiquitin C)
- Ube2c (ubiquitin-conjugating enzyme E2C)
- Ube2d1 (ubiquitin-conjugating enzyme E2D 1)
- Ube2e1 (ubiquitin-conjugating enzyme E2E 1)
- Ube2s (ubiquitin-conjugating enzyme E2S)

Identifier: R-RNO-2559582.1
